Transcription factor: H2AZ1 (H2A.Z variant histone 1) (part 1 of 4)
Species: Homo sapiens
Database: TFLink, small- and large-scale evidence

Targets (13212):
A1BG, A1CF, A2M, A2ML1, A4GALT, A4GNT, AAAS, AACS, AADAT, AAGAB, AAK1, AAMDC, AAMP, AANAT, AAR2, AARS2, AARSD1, AASDH, AASDHPPT, AASS, AATF, ABAT, ABCA10, ABCA2, ABCA3,
ABCA4, ABCA5, ABCA6, ABCA7, ABCA8, ABCA9, ABCB1, ABCB10, ABCB4, ABCB5, ABCB6, ABCB7, ABCB8, ABCB9, ABCC10, ABCC11, ABCC12, ABCC2, ABCC3, ABCC4, ABCC5, ABCC6, ABCC8, ABCD1, ABCD2,
ABCD3, ABCD4, ABCE1, ABCF1, ABCF2, ABCF3, ABCG1, ABCG2, ABCG4, ABHD10, ABHD12, ABHD14A, ABHD14A-ACY1, ABHD14B, ABHD15, ABHD16A, ABHD17A, ABHD17B, ABHD17C, ABHD18, ABHD2, ABHD3, ABHD4, ABHD5, ABHD6,
ABI1, ABI2, ABI3, ABI3BP, ABITRAM, ABL1, ABL2, ABLIM1, ABLIM2, ABLIM3, ABR, ABRACL, ABRAXAS1, ABRAXAS2, ABTB1, ABTB2, ABTB3, ACAA1, ACAA2, ACACA, ACACB, ACAD10, ACAD11, ACAD8, ACAD9,
ACADM, ACADS, ACADSB, ACAP2, ACAP3, ACAT1, ACAT2, ACBD3, ACBD4, ACBD5, ACBD6, ACBD7, ACCS, ACD, ACE, ACE2, ACER2, ACER3, ACHE, ACIN1, ACKR2, ACKR3, ACLY, ACO1, ACO2,
ACOT11, ACOT13, ACOT6, ACOT7, ACOT8, ACOX1, ACOX2, ACOX3, ACOXL, ACP1, ACP2, ACP3, ACP6, ACP7, ACSF2, ACSF3, ACSL1, ACSL3, ACSL5, ACSL6, ACSM1, ACSM3, ACSM5, ACSS2, ACSS3,
ACTA2, ACTB, ACTBL2, ACTG1, ACTL6A, ACTL6B, ACTMAP, ACTN1, ACTN2, ACTN3, ACTN4, ACTR10, ACTR1A, ACTR1B, ACTR2, ACTR3, ACTR3B, ACTR3C, ACTR5, ACTR8, ACTRT3, ACVR1, ACVR1B, ACVR1C, ACVR2A,
ACVR2B, ACVRL1, ACY1, ACY3, ACYP1, ACYP2, ADA, ADAD2, ADAM10, ADAM11, ADAM12, ADAM15, ADAM17, ADAM18, ADAM19, ADAM22, ADAM33, ADAM9, ADAMTS10, ADAMTS14, ADAMTS15, ADAMTS17, ADAMTS2, ADAMTS6, ADAMTS7,
ADAMTS9, ADAMTSL4, ADAMTSL5, ADAP1, ADAP2, ADAR, ADARB1, ADARB2, ADAT1, ADAT2, ADAT3, ADCK1, ADCK2, ADCK5, ADCY3, ADCY6, ADCY7, ADCY9, ADCYAP1R1, ADD1, ADD3, ADGRA2, ADGRA3, ADGRB2, ADGRD1,
ADGRE1, ADGRE2, ADGRE3, ADGRE5, ADGRF1, ADGRF2P, ADGRF3, ADGRF4, ADGRF5, ADGRG1, ADGRG4, ADGRG6, ADGRG7, ADGRL1, ADGRL2, ADGRV1, ADH1B, ADH1C, ADH4, ADH5, ADHFE1, ADI1, ADIPOR1, ADIPOR2, ADIRF,
ADISSP, ADK, ADM, ADM2, ADNP, ADNP2, ADO, ADORA1, ADORA2A, ADORA2B, ADPGK, ADPRH, ADPRHL1, ADPRM, ADPRS, ADRA1A, ADRA1B, ADRA1D, ADRA2A, ADRA2B, ADRA2C, ADRB3, ADSL, ADSS1, ADSS2,
ADTRP, AEBP2, AEN, AFAP1, AFAP1L1, AFAP1L2, AFDN, AFF1, AFF3, AFF4, AFG1L, AFG2A, AFG2B, AFG3L2, AFM, AFMID, AFP, AFTPH, AGA, AGAP1, AGAP2, AGAP3, AGBL2, AGBL3, AGBL5,
AGFG1, AGFG2, AGGF1, AGK, AGL, AGO1, AGO2, AGO3, AGO4, AGPAT1, AGPAT2, AGPAT3, AGPAT4, AGPAT5, AGR2, AGR3, AGRN, AGTPBP1, AGTRAP, AHCTF1, AHCY, AHCYL1, AHCYL2, AHDC1, AHI1,
AHNAK, AHNAK2, AHR, AHRR, AHSA1, AHSA2P, AIDA, AIF1L, AIFM1, AIFM2, AIG1, AIMP1, AIMP2, AIP, AIPL1, AIRIM, AJUBA, AK1, AK2, AK3, AK4, AK5, AK6, AK7, AK8,
AK9, AKAP1, AKAP11, AKAP12, AKAP13, AKAP17A, AKAP19, AKAP3, AKAP7, AKAP8, AKAP8L, AKAP9, AKIP1, AKIRIN1, AKIRIN2, AKNA, AKNAD1, AKR1A1, AKR1B1, AKR1B15, AKR1C3, AKR1D1, AKR1E2, AKR7A2, AKR7A3,
AKT1, AKT1S1, AKT2, AKT3, AKTIP, ALAD, ALAS1, ALB, ALCAM, ALDH16A1, ALDH18A1, ALDH1A1, ALDH1A2, ALDH1A3, ALDH1B1, ALDH1L1, ALDH1L2, ALDH2, ALDH3A1, ALDH3A2, ALDH3B1, ALDH3B2, ALDH4A1, ALDH6A1, ALDH7A1,
ALDH9A1, ALDOA, ALDOC, ALG1, ALG10, ALG10B, ALG11, ALG12, ALG14, ALG1L2, ALG2, ALG3, ALG5, ALG6, ALG8, ALG9, ALKBH1, ALKBH2, ALKBH3, ALKBH4, ALKBH5, ALKBH6, ALKBH7, ALKBH8, ALMS1,
ALOX12B, ALOX15, ALOX5, ALOXE3, ALPK2, ALPL, ALS2, ALS2CL, ALYREF, AMACR, AMBRA1, AMD1, AMDHD1, AMDHD2, AMER1, AMER2, AMFR, AMIGO1, AMIGO2, AMIGO3, AMMECR1L, AMN, AMN1, AMOT, AMOTL1,
AMPD2, AMPD3, AMPH, AMZ2, ANAPC1, ANAPC10, ANAPC11, ANAPC13, ANAPC15, ANAPC16, ANAPC2, ANAPC4, ANAPC5, ANAPC7, ANGEL1, ANGEL2, ANGPTL4, ANGPTL6, ANK2, ANK3, ANKDD1A, ANKEF1, ANKFN1, ANKFY1, ANKH,
ANKHD1, ANKHD1-EIF4EBP3, ANKIB1, ANKK1, ANKLE1, ANKLE2, ANKMY1, ANKMY2, ANKRA2, ANKRD1, ANKRD10, ANKRD11, ANKRD12, ANKRD13A, ANKRD13B, ANKRD13C, ANKRD13C-DT, ANKRD16, ANKRD17, ANKRD18B, ANKRD2, ANKRD20A3P, ANKRD22, ANKRD23, ANKRD24,
ANKRD26, ANKRD27, ANKRD28, ANKRD29, ANKRD31, ANKRD33B, ANKRD34A, ANKRD35, ANKRD36, ANKRD36B, ANKRD36C, ANKRD37, ANKRD39, ANKRD40, ANKRD40CL, ANKRD42, ANKRD44, ANKRD46, ANKRD49, ANKRD50, ANKRD52, ANKRD53, ANKRD54, ANKRD55, ANKRD6,
ANKRD62, ANKRD63, ANKRD7, ANKRD9, ANKS1B, ANKS3, ANKS6, ANKUB1, ANKZF1, ANLN, ANO1, ANO10, ANO4, ANO5, ANO6, ANO8, ANO9, ANP32A, ANP32B, ANP32E, ANTKMT, ANTXR1, ANTXR2, ANXA1, ANXA10,
ANXA13, ANXA2R, ANXA4, ANXA5, ANXA6, ANXA7, ANXA8L1, ANXA9, AOAH, AOC1, AOPEP, AOX1, AP1AR, AP1B1, AP1G1, AP1G2, AP1M1, AP1M2, AP1S1, AP1S2, AP1S3, AP2A2, AP2B1, AP2M1, AP2S1,
AP3B1, AP3B2, AP3D1, AP3M1, AP3M2, AP3S1, AP3S2, AP4B1, AP4E1, AP4M1, AP4S1, AP5B1, AP5M1, AP5S1, AP5Z1, APAF1, APBA1, APBA2, APBA3, APBB1, APBB1IP, APBB2, APBB3, APC, APC2,
APCDD1L, APEH, APEX1, APEX2, APH1A, APH1B, API5, APIP, APLF, APLN, APLP1, APLP2, APMAP, APOBEC1, APOBEC3B, APOBEC3C, APOBEC3D, APOBEC3F, APOBEC3G, APOBEC3H, APOC1, APOE, APOL2, APOL5, APOLD1,
APOM, APOO, APOOL, APP, APPBP2, APPL1, APPL2, APTX, AQP1, AQP11, AQP3, AQP4, AQP5, AQP6, AQP7, AQP9, AQR, ARAF, ARAP1, ARAP2, ARB2A, ARC, ARCN1, AREG, AREL1,
ARF1, ARF3, ARF4, ARF5, ARFGAP1, ARFGAP2, ARFGAP3, ARFGEF1, ARFGEF2, ARFGEF3, ARFIP1, ARFIP2, ARFRP1, ARG2, ARGLU1, ARHGAP1, ARHGAP10, ARHGAP11A, ARHGAP11B, ARHGAP12, ARHGAP15, ARHGAP17, ARHGAP18, ARHGAP19, ARHGAP21,
ARHGAP22, ARHGAP23, ARHGAP24, ARHGAP26, ARHGAP27, ARHGAP29, ARHGAP32, ARHGAP33, ARHGAP4, ARHGAP40, ARHGAP44, ARHGAP45, ARHGAP5, ARHGAP8, ARHGAP9, ARHGDIA, ARHGDIB, ARHGEF1, ARHGEF10, ARHGEF10L, ARHGEF11, ARHGEF16, ARHGEF17, ARHGEF18, ARHGEF19,
ARHGEF2, ARHGEF25, ARHGEF26, ARHGEF28, ARHGEF3, ARHGEF37, ARHGEF39, ARHGEF4, ARHGEF40, ARHGEF5, ARHGEF6, ARHGEF9, ARID1A, ARID1B, ARID2, ARID3A, ARID3B, ARID3C, ARID4A, ARID4B, ARID5A, ARID5B, ARIH1, ARIH2, ARIH2OS,
ARK2C, ARK2N, ARL1, ARL13B, ARL14EP, ARL14EPL, ARL15, ARL16, ARL17A, ARL2, ARL2-SNX15, ARL2BP, ARL3, ARL4A, ARL4C, ARL4D, ARL5A, ARL5B, ARL6IP1, ARL6IP5, ARL6IP6, ARL8A, ARL8B, ARLN, ARMC1,
ARMC10, ARMC12, ARMC2, ARMC3, ARMC5, ARMC6, ARMC7, ARMC8, ARMC9, ARMCX3, ARMCX5, ARMCX6, ARMH1, ARMH3, ARMH4, ARNT, ARNT2, ARPC1A, ARPC1B, ARPC2, ARPC3, ARPC4, ARPC4-TTLL3, ARPC5, ARPC5L,
ARPP19, ARRB1, ARRB2, ARRDC1, ARRDC2, ARRDC3, ARRDC4, ARSA, ARSB, ARSD, ARSG, ARSI, ARSJ, ARSK, ART1, ART3, ART5, ARTN, ARV1, ARVCF, ARX, ASAH1, ASAH2B, ASAP1, ASAP2,
ASAP3, ASB1, ASB13, ASB15, ASB2, ASB3, ASB4, ASB5, ASB6, ASB7, ASB8, ASB9, ASCC1, ASCC2, ASCC3, ASCL5, ASDURF, ASF1A, ASF1B, ASGR1, ASH1L, ASH2L, ASIC1, ASL, ASMTL,
ASNS, ASNSD1, ASPG, ASPH, ASPHD1, ASPHD2, ASPM, ASPNAT, ASPSCR1, ASRGL1, ASS1, ASTE1, ASTL, ASTN2, ASXL1, ASXL2, ASZ1, ATAD1, ATAD2, ATAD3A, ATAD5, ATAT1, ATE1, ATF1, ATF2,
ATF4, ATF5, ATF6, ATF6B, ATF7, ATF7-NPFF, ATF7IP, ATF7IP2, ATG10, ATG101, ATG12, ATG13, ATG14, ATG16L1, ATG16L2, ATG2A, ATG2B, ATG3, ATG4A, ATG4B, ATG4C, ATG4D, ATG5, ATG7, ATG9A,
ATG9B, ATIC, ATL1, ATL2, ATL3, ATM, ATMIN, ATN1, ATOH1, ATOSA, ATOSB, ATOX1, ATP10D, ATP11A, ATP11B, ATP11C, ATP12A, ATP13A1, ATP13A2, ATP13A3, ATP13A4, ATP1A1, ATP1A3, ATP1B1, ATP1B2,
ATP1B3, ATP23, ATP2A1, ATP2A2, ATP2A3, ATP2B1, ATP2B2, ATP2B4, ATP2C1, ATP4A, ATP5F1A, ATP5F1C, ATP5F1D, ATP5F1E, ATP5IF1, ATP5MC1, ATP5MC2, ATP5MC3, ATP5ME, ATP5MF, ATP5MF-PTCD1, ATP5MG, ATP5MJ, ATP5MK, ATP5PB,
ATP5PD, ATP5PF, ATP5PO, ATP6AP1, ATP6AP2, ATP6V0A1, ATP6V0A2, ATP6V0B, ATP6V0C, ATP6V0D1, ATP6V0D2, ATP6V0E1, ATP6V0E2, ATP6V1A, ATP6V1B2, ATP6V1C1, ATP6V1C2, ATP6V1D, ATP6V1E1, ATP6V1E2, ATP6V1F, ATP6V1G1, ATP6V1G2, ATP6V1G2-DDX39B, ATP6V1G3,
ATP6V1H, ATP7B, ATP8A1, ATP8A2, ATP8B1, ATP8B2, ATP8B3, ATP8B4, ATP9A, ATP9B, ATPAF2, ATPSCKMT, ATR, ATRAID, ATRIP, ATRN, ATRX, ATXN1, ATXN10, ATXN1L, ATXN2, ATXN2L, ATXN3, ATXN7, ATXN7L1,
ATXN7L2, ATXN7L3, ATXN7L3B, AUH, AUNIP, AUP1, AURKA, AURKAIP1, AURKB, AVEN, AVL9, AVPR1A, AVPR1B, AVPR2, AXDND1, AXIN1, AXIN2, AXL, AZGP1, AZI2, AZIN1, AZIN2, B2M, B3GALNT2, B3GALT5,
B3GALT6, B3GAT3, B3GLCT, B3GNT2, B3GNT3, B3GNT5, B3GNT6, B3GNT7, B3GNT9, B4GALNT1, B4GALNT3, B4GALNT4, B4GALT1, B4GALT2, B4GALT3, B4GALT4, B4GALT5, B4GALT6, B4GALT7, B4GAT1, B9D1, B9D2, BAALC, BABAM1, BABAM2,
BACE1, BACE2, BACH1, BACH2, BAD, BAG1, BAG2, BAG3, BAG4, BAG5, BAG6, BAHCC1, BAHD1, BAIAP2, BAIAP2L1, BAIAP3, BAK1, BAMBI, BANF1, BANK1, BANP, BAP1, BAP18, BARD1, BARX2,
BASP1, BATF2, BATF3, BAX, BAZ1A, BAZ1B, BAZ2A, BAZ2B, BBC3, BBIP1, BBLN, BBOF1, BBS1, BBS10, BBS12, BBS2, BBS4, BBS5, BBS7, BBS9, BBX, BCAP31, BCAR1, BCAR3, BCAS1,
BCAS2, BCAS3, BCAS4, BCAT2, BCCIP, BCDIN3D, BCHE, BCKDHA, BCKDHB, BCKDK, BCL10, BCL11A, BCL11B, BCL2, BCL2L1, BCL2L11, BCL2L12, BCL2L13, BCL2L14, BCL2L15, BCL3, BCL6, BCL6B, BCL7A, BCL7B,
BCL7C, BCL9, BCL9L, BCLAF1, BCO1, BCO2, BCOR, BCORL1, BCR, BCS1L, BDH1, BDH2, BDKRB1, BDKRB2, BDNF, BDP1, BEAN1, BECN1, BEGAIN, BEND3, BEND6, BEND7, BEST1, BEST2, BEST3,
BET1, BET1L, BEX2, BEX3, BFAR, BFSP1, BFSP2, BHLHA15, BHLHE40, BHLHE41, BICC1, BICD1, BICD2, BICDL1, BICDL2, BICRA, BICRAL, BID, BIK, BIN1, BIN3, BIRC2, BIRC3, BIRC5, BIRC6,
BIRC7, BIVM, BKGD, BLCAP, BLM, BLMH, BLNK, BLOC1S1, BLOC1S2, BLOC1S3, BLOC1S4, BLOC1S5, BLOC1S5-TXNDC5, BLOC1S6, BLTP1, BLTP2, BLTP3A, BLTP3B, BLVRA, BLVRB, BLZF1, BMAL2, BMERB1, BMF, BMI1,
BMP1, BMP2K, BMP4, BMP6, BMP7, BMP8A, BMP8B, BMPER, BMPR1B, BMPR2, BMS1, BMX, BNC2, BNIP1, BNIP2, BNIP3L, BOC, BOD1, BOD1L1, BOK, BOLA1, BOLA3, BOLL, BOP1, BORA,
BORCS5, BORCS6, BORCS7, BORCS7-ASMT, BORCS8, BPGM, BPHL, BPIFB1, BPNT1, BPNT2, BPTF, BRAF, BRAP, BRAT1, BRCA1, BRCA2, BRCC3, BRD1, BRD10, BRD2, BRD3, BRD3OS, BRD4, BRD7, BRD8,
BRDT, BRF1, BRF2, BRI3, BRI3BP, BRINP3, BRIP1, BRIX1, BRK1, BRME1, BRMS1, BRMS1L, BROX, BRPF1, BRPF3, BRS3, BRSK1, BRSK2, BRWD1, BSCL2, BSDC1, BSG, BSN, BSPRY, BST1,
BST2, BTAF1, BTBD1, BTBD10, BTBD17, BTBD18, BTBD2, BTBD3, BTBD6, BTBD7, BTBD8, BTBD9, BTC, BTD, BTF3, BTF3L4, BTG1, BTG3, BTG4, BTK, BTN1A1, BTN2A1, BTN2A2, BTN3A1, BTN3A2,
BTN3A3, BTNL8, BTNL9, BTRC, BUB1, BUB1B, BUB3, BUD13, BUD23, BUD31, BYSL, BZW1, BZW2, C10orf143, C10orf90, C11orf24, C11orf52, C11orf65, C11orf68, C11orf71, C11orf91, C11orf98, C12orf42, C12orf43, C12orf57,
C12orf60, C12orf76, C14orf119, C14orf132, C14orf39, C14orf93, C15orf40, C15orf61, C16orf46, C16orf86, C16orf95, C17orf113, C17orf58, C17orf75, C18orf21, C18orf32, C18orf54, C19orf12, C19orf25, C19orf38, C19orf44, C19orf47, C19orf48P, C19orf53, C19orf73,
C19orf81, C19orf84, C1D, C1GALT1, C1GALT1C1, C1orf105, C1orf115, C1orf116, C1orf159, C1orf167, C1orf174, C1orf185, C1orf198, C1orf21, C1orf210, C1orf216, C1orf232, C1orf35, C1orf50, C1orf52, C1orf53, C1orf54, C1orf74, C1orf87, C1QBP,
C1QL1, C1QL4, C1QTNF1, C1QTNF2, C1QTNF6, C1R, C1RL, C2, C20orf144, C20orf202, C20orf203, C20orf96, C21orf58, C21orf91, C22orf23, C22orf39, C22orf46P, C2CD2, C2CD2L, C2CD3, C2CD4A, C2CD4B, C2CD4C, C2CD4D, C2CD5,
C2orf15, C2orf42, C2orf68, C2orf69, C2orf72, C2orf76, C2orf78, C2orf81, C2orf92, C3, C3AR1, C3orf18, C3orf38, C3orf52, C3orf80, C4BPB, C4orf33, C4orf36, C4orf46, C4orf50, C4orf51, C4orf54, C5, C5AR1, C5orf22,
C5orf24, C5orf34, C5orf46, C5orf47, C5orf63, C6, C6orf120, C6orf132, C6orf141, C6orf47, C6orf52, C6orf58, C6orf62, C6orf89, C7, C7orf25, C7orf57, C8G, C8orf33, C8orf44, C8orf58, C8orf76, C8orf82, C9, C9orf40,
C9orf43, C9orf72, C9orf78, C9orf85, CA11, CA13, CA14, CA2, CA3, CA5B, CA8, CAB39, CAB39L, CABCOCO1, CABIN1, CABLES1, CABLES2, CABP1, CABP5, CACFD1, CACHD1, CACNA1A, CACNA1C, CACNA1D, CACNA1G,
CACNA1H, CACNA2D1, CACNA2D2, CACNA2D3, CACNA2D4, CACNB1, CACNB2, CACNB3, CACNB4, CACNG2, CACNG6, CACNG7, CACNG8, CACTIN, CACUL1, CACYBP, CAD, CADM4, CADPS, CADPS2, CAGE1, CALB1, CALB2, CALCA, CALCOCO1,
CALCOCO2, CALCRL, CALD1, CALHM2, CALHM3, CALHM4, CALHM5, CALM1, CALM2, CALM3, CALR, CALR3, CALU, CAMK1, CAMK1G, CAMK2D, CAMK2G, CAMK2N1, CAMK2N2, CAMKK1, CAMKK2, CAMKMT, CAMLG, CAMSAP1, CAMSAP2,
CAMSAP3, CAMTA1, CAMTA2, CAND1, CANT1, CAP1, CAP2, CAPG, CAPN10, CAPN12, CAPN13, CAPN2, CAPN3, CAPN5, CAPN7, CAPN8, CAPNS1, CAPRIN1, CAPRIN2, CAPS2, CAPZA1, CAPZA2, CAPZB, CARD10, CARD14,
CARD18, CARD19, CARD6, CARD8, CARF, CARHSP1, CARINH, CARM1, CARMIL1, CARMIL2, CARMIL3, CARNMT1, CARNS1, CARS1, CARS2, CASC3, CASD1, CASK, CASKIN1, CASKIN2, CASP10, CASP2, CASP3, CASP5, CASP6,
CASP7, CASP8, CASP9, CAST, CASTOR1, CASTOR3P, CASZ1, CAT, CATIP, CATSPER1, CATSPERB, CATSPERD, CATSPERE, CATSPERG, CATSPERQ, CAVIN1, CAVIN2, CAVIN3, CBARP, CBFA2T2, CBFA2T3, CBFB, CBL, CBLB, CBLC,
CBLIF, CBLL1, CBLN3, CBR4, CBX1, CBX2, CBX3, CBX4, CBX5, CBX7, CBX8, CC2D1A, CC2D1B, CC2D2A, CC2D2B, CCAR1, CCAR2, CCBE1, CCDC102A, CCDC102B, CCDC106, CCDC107, CCDC110, CCDC112, CCDC117,
CCDC12, CCDC120, CCDC121, CCDC124, CCDC125, CCDC126, CCDC127, CCDC134, CCDC136, CCDC137, CCDC138, CCDC14, CCDC141, CCDC142, CCDC144NL, CCDC146, CCDC148, CCDC149, CCDC15, CCDC150, CCDC157, CCDC159, CCDC163, CCDC167, CCDC171,
CCDC175, CCDC18, CCDC183, CCDC184, CCDC186, CCDC190, CCDC191, CCDC194, CCDC196, CCDC22, CCDC24, CCDC28A, CCDC28A-AS1, CCDC28B, CCDC3, CCDC30, CCDC32, CCDC34, CCDC38, CCDC39, CCDC42, CCDC43, CCDC47, CCDC50, CCDC51,
CCDC57, CCDC59, CCDC6, CCDC61, CCDC63, CCDC66, CCDC68, CCDC69, CCDC7, CCDC70, CCDC71L, CCDC74A, CCDC74B, CCDC77, CCDC78, CCDC80, CCDC81, CCDC82, CCDC83, CCDC85A, CCDC85B, CCDC86, CCDC87, CCDC88A, CCDC88B,
CCDC88C, CCDC9, CCDC90B, CCDC91, CCDC92, CCDC93, CCDC97, CCDC9B, CCHCR1, CCL22, CCL24, CCL26, CCL3, CCM2, CCM2L, CCN1, CCN2, CCN3, CCN5, CCN6, CCNA2, CCNB1, CCNB1IP1, CCNB2, CCNB3,
CCNC, CCND2, CCND3, CCNDBP1, CCNE1, CCNE2, CCNF, CCNG1, CCNG2, CCNH, CCNI, CCNI2, CCNJ, CCNJL, CCNK, CCNL1, CCNO, CCNP, CCNQ, CCNT1, CCNY, CCNYL1, CCP110, CCPG1, CCR1,
CCR3, CCR7, CCS, CCSAP, CCSER2, CCT2, CCT3, CCT4, CCT5, CCT6A, CCT6B, CCT7, CCT8, CCZ1, CCZ1B, CD109, CD151, CD163, CD163L1, CD164, CD164L2, CD19, CD22, CD24, CD274,
CD276, CD2AP, CD2BP2, CD300C, CD300LB, CD300LG, CD320, CD34, CD36, CD3E, CD40, CD44, CD46, CD47, CD53, CD55, CD6, CD63, CD70, CD72, CD80, CD81, CD82, CD83, CD84,
CD8A, CD9, CD96, CD99, CD99L2, CDA, CDADC1, CDAN1, CDC123, CDC14A, CDC14B, CDC16, CDC20, CDC20B, CDC23, CDC25A, CDC25B, CDC25C, CDC26, CDC27, CDC37, CDC37L1, CDC40, CDC42, CDC42BPA,
CDC42BPB, CDC42BPG, CDC42EP3, CDC42EP4, CDC42EP5, CDC42SE1, CDC42SE2, CDC45, CDC50A, CDC5L, CDC6, CDC7, CDC73, CDCA2, CDCA3, CDCA4, CDCA5, CDCA7, CDCA7L, CDCA8, CDCP1, CDCP2, CDH1, CDH15, CDH2,
CDH22, CDH23, CDH24, CDH26, CDH3, CDHR2, CDHR3, CDIN1, CDIP1, CDIPT, CDK1, CDK10, CDK11B, CDK12, CDK13, CDK14, CDK15, CDK16, CDK17, CDK18, CDK19, CDK2, CDK20, CDK2AP1, CDK2AP2,
CDK4, CDK5, CDK5R1, CDK5R2, CDK5RAP1, CDK5RAP2, CDK5RAP3, CDK6, CDK7, CDK8, CDK9, CDKAL1, CDKL1, CDKL2, CDKL3, CDKL4, CDKL5, CDKN1A, CDKN1B, CDKN1C, CDKN2A, CDKN2B, CDKN2C, CDKN2D, CDKN3,
CDNF, CDO1, CDON, CDPF1, CDR2, CDR2L, CDS2, CDT1, CDV3, CDYL, CEACAM1, CEACAM19, CEACAM21, CEACAM5, CEACAM7, CEBPA, CEBPB, CEBPD, CEBPG, CEBPZ, CEBPZOS, CECR2, CELA3B, CELF1, CELF4,
CELF5, CELSR1, CELSR2, CEMIP, CEMIP2, CEMP1, CENATAC, CEND1, CENPA, CENPB, CENPBD1P, CENPC, CENPE, CENPF, CENPH, CENPI, CENPK, CENPL, CENPM, CENPN, CENPO, CENPP, CENPQ, CENPS, CENPS-CORT,
CENPT, CENPU, CENPV, CENPW, CENPX, CEP104, CEP112, CEP120, CEP126, CEP128, CEP131, CEP135, CEP152, CEP162, CEP164, CEP170, CEP170B, CEP19, CEP192, CEP20, CEP250, CEP290, CEP295, CEP350, CEP41,
CEP43, CEP44, CEP55, CEP57, CEP57L1, CEP63, CEP68, CEP70, CEP72, CEP76, CEP78, CEP83, CEP85, CEP85L, CEP89, CEP95, CEP97, CEPT1, CERCAM, CERK, CERKL, CERS2, CERS4, CERS5, CERS6,
CERT1, CES2, CES3, CES5A, CETN2, CETN3, CFAP100, CFAP144, CFAP161, CFAP184, CFAP20, CFAP206, CFAP20DC, CFAP210, CFAP221, CFAP251, CFAP263, CFAP276, CFAP298, CFAP298-TCP10L, CFAP299, CFAP36, CFAP410, CFAP418, CFAP43,
CFAP45, CFAP46, CFAP52, CFAP54, CFAP57, CFAP58, CFAP61, CFAP65, CFAP68, CFAP69, CFAP73, CFAP74, CFAP77, CFAP91, CFAP92, CFAP95, CFAP96, CFAP97, CFAP97D1, CFAP99, CFD, CFDP1, CFH, CFHR3, CFHR4,
CFI, CFL1, CFL2, CFLAR, CFTR, CGB1, CGB2, CGB7, CGGBP1, CGN, CGNL1, CGREF1, CGRRF1, CHAC1, CHAC2, CHAF1B, CHAMP1, CHAT, CHCHD1, CHCHD10, CHCHD2, CHCHD3, CHCHD4, CHCHD5, CHCHD6,
CHCHD7, CHCT1, CHD1L, CHD2, CHD3, CHD4, CHD5, CHD6, CHD7, CHD8, CHD9, CHDH, CHEK1, CHEK2, CHERP, CHGB, CHI3L1, CHI3L2, CHIA, CHIC2, CHID1, CHIT1, CHKA, CHKB, CHKB-CPT1B,
CHLSN, CHM, CHML, CHMP1A, CHMP1B, CHMP2A, CHMP2B, CHMP3, CHMP4A, CHMP4B, CHMP4C, CHMP5, CHMP6, CHMP7, CHN1, CHN2, CHODL, CHORDC1, CHP1, CHPF, CHPF2, CHPT1, CHRAC1, CHRD, CHRM1,
CHRNA1, CHRNA2, CHRNA5, CHRNA6, CHRNA7, CHRNA9, CHRNB1, CHRNB2, CHRNB4, CHRNE, CHST1, CHST10, CHST11, CHST12, CHST13, CHST15, CHST2, CHST4, CHST6, CHST7, CHSY1, CHSY3, CHTF18, CHTF8, CHUK,
CHURC1, CHURC1-FNTB, CIAO1, CIAO2A, CIAO2B, CIAO3, CIAPIN1, CIART, CIB1, CIB2, CIB4, CIBAR1, CIBAR2, CIC, CIDEC, CIITA, CILK1, CILP, CILP2, CIMAP1B, CIMAP3, CIMIP2C, CIMIP5, CIMIP6, CINP,
CIP2A, CIPC, CIRBP, CIROZ, CIRSR, CISD1, CISD2, CISD3, CISH, CIT, CITED1, CITED2, CITED4, CIZ1, CKAP2, CKAP2L, CKAP4, CKAP5, CKB, CKLF, CKLF-CMTM1, CKS1B, CKS2, CLASP1, CLASP2,
CLASRP, CLBA1, CLCA2, CLCC1, CLCN2, CLCN3, CLCN4, CLCN5, CLCN6, CLCN7, CLCNKB, CLDN1, CLDN12, CLDN16, CLDN18, CLDN2, CLDN23, CLDN3, CLDN4, CLDN6, CLDN7, CLDND1, CLDND2, CLEC10A, CLEC12B,
CLEC16A, CLEC20A, CLEC2B, CLEC2D, CLEC3A, CLEC4C, CLECL1, CLGN, CLHC1, CLIC1, CLIC3, CLIC4, CLIC5, CLINT1, CLIP1, CLIP2, CLIP4, CLK1, CLK2, CLK3, CLK4, CLMB, CLMN, CLMP, CLN3,
CLN5, CLN6, CLN8, CLNK, CLNS1A, CLOCK, CLP1, CLPB, CLPP, CLPSL2, CLPTM1, CLPTM1L, CLPX, CLRN3, CLSPN, CLSTN1, CLSTN3, CLTA, CLTB, CLTC, CLTCL1, CLU, CLUH, CLUL1, CLYBL,
CMAS, CMBL, CMC2, CMC4, CMIP, CMKLR1, CMKLR2, CMPK1, CMPK2, CMSS1, CMTM3, CMTM4, CMTM6, CMTM7, CMTR1, CMTR2, CNBD1, CNBD2, CNBP, CNDP1, CNDP2, CNEP1R1, CNGA1, CNGA4, CNGB1,
CNIH1, CNIH3, CNIH4, CNKSR1, CNKSR3, CNN1, CNN2, CNN3, CNNM1, CNNM2, CNNM3, CNOT1, CNOT10, CNOT11, CNOT12, CNOT2, CNOT3, CNOT4, CNOT6, CNOT6L, CNOT7, CNOT8, CNOT9, CNP, CNPPD1,
CNPY1, CNPY2, CNPY3, CNPY4, CNST, CNTD1, CNTLN, CNTN1, CNTN2, CNTNAP2, CNTNAP3B, CNTRL, CNTROB, COA1, COA3, COA4, COA6, COA7, COA8, COASY, COBL, COBLL1, COCH, COG1, COG2,
COG3, COG4, COG5, COG6, COG7, COG8, COIL, COL11A1, COL12A1, COL13A1, COL14A1, COL15A1, COL16A1, COL17A1, COL18A1, COL1A1, COL1A2, COL20A1, COL21A1, COL27A1, COL28A1, COL3A1, COL4A2, COL4A5, COL4A6,
COL5A2, COL5A3, COL6A1, COL6A2, COL7A1, COL8A1, COL8A2, COL9A1, COL9A2, COL9A3, COLEC11, COLGALT1, COMMD1, COMMD10, COMMD2, COMMD3, COMMD3-BMI1, COMMD4, COMMD5, COMMD6, COMMD7, COMMD8, COMMD9, COMT, COMTD1,
COP1, COPA, COPB1, COPE, COPG1, COPG2, COPRS, COPS2, COPS3, COPS4, COPS5, COPS6, COPS7A, COPS7B, COPS8, COPS9, COPZ1, COQ10A, COQ10B, COQ2, COQ3, COQ4, COQ5, COQ6, COQ7,
COQ8A, COQ8B, COQ9, CORO1A, CORO1B, CORO1C, CORO2A, CORO2B, CORO6, CORO7, CORO7-PAM16, COTL1, COX10, COX11, COX14, COX15, COX16, COX17, COX18, COX19, COX20, COX4I1, COX5A, COX5B, COX6A1,
COX6B1, COX6B2, COX6C, COX7A2, COX7A2L, COX7C, COX8A, COX8C, COXFA4, COXFA4L2, COXFA4L3, CP, CPA3, CPA5, CPA6, CPAMD8, CPAP, CPB1, CPD, CPE, CPEB2, CPEB3, CPEB4, CPED1, CPLANE1,
CPLANE2, CPM, CPNE1, CPNE2, CPNE3, CPNE4, CPNE5, CPNE7, CPNE8, CPNE9, CPOX, CPPED1, CPQ, CPS1, CPSF1, CPSF2, CPSF3, CPSF4, CPSF6, CPSF7, CPT1A, CPT1C, CPT2, CPTP, CPVL,
CR2, CRABP2, CRACD, CRACDL, CRACR2B, CRADD, CRAMP1, CRAT, CRB1, CRB3, CRBN, CREB1, CREB3, CREB3L1, CREB3L2, CREB3L3, CREB3L4, CREB5, CREBBP, CREBL2, CREBRF, CREBZF, CREG1, CREG2, CRELD1,
CRELD2, CREM, CRHBP, CRHR1, CRIM1, CRIP1, CRIP2, CRIPAK, CRIPT, CRISP2, CRISPLD2, CRK, CRKL, CRLF1, CRLF2, CRLF3, CRLS1, CRNKL1, CROCC, CRTAM, CRTAP, CRTC1, CRTC2, CRTC3, CRY1,
CRY2, CRYBA2, CRYBA4, CRYBG1, CRYBG2, CRYBG3, CRYGD, CRYL1, CRYM, CRYZ, CRYZL1, CS, CSAD, CSDE1, CSE1L, CSF1, CSF2, CSF2RB, CSGALNACT1, CSGALNACT2, CSH2, CSHL1, CSK, CSKMT, CSN1S1,
CSNK1A1, CSNK1D, CSNK1E, CSNK1G1, CSNK1G2, CSNK1G3, CSNK2A1, CSNK2A2, CSPG4, CSPG5, CSPP1, CSRNP1, CSRNP2, CSRNP3, CSRP1, CSRP2, CST6, CST9, CSTA, CSTB, CSTF1, CSTF2, CSTF2T, CSTF3, CSTPP1,
CT62, CTBP1, CTBP2, CTC1, CTCF, CTDNEP1, CTDP1, CTDSP1, CTDSP2, CTDSPL, CTDSPL2, CTF1, CTH, CTHRC1, CTIF, CTNNA1, CTNNA3, CTNNAL1, CTNNB1, CTNNBIP1, CTNNBL1, CTNND1, CTNS, CTPS1, CTPS2,
CTR9, CTSA, CTSB, CTSC, CTSD, CTSE, CTSH, CTSL, CTSO, CTSS, CTSV, CTSZ, CTTN, CTTNBP2, CTTNBP2NL, CTU1, CTU2, CTXN1, CTXND2, CUEDC1, CUEDC2, CUL1, CUL2, CUL3, CUL4A,
CUL5, CUL7, CUL9, CUTA, CUTC, CUX1, CUX2, CWC15, CWC22, CWC25, CWC27, CWF19L1, CWF19L2, CX3CR1, CXADR, CXCL1, CXCL11, CXCL12, CXCL2, CXCL3, CXCL8, CXCL9, CXCR1, CXCR2, CXCR4,
CXorf58, CXXC1, CXXC4, CXXC5, CYB561, CYB561A3, CYB561D1, CYB561D2, CYB5A, CYB5B, CYB5D1, CYB5D2, CYB5R1, CYB5R2, CYB5R3, CYB5R4, CYB5R5, CYBA, CYBC1, CYBRD1, CYC1, CYCS, CYFIP1, CYFIP2, CYGB,
CYLD, CYP1A1, CYP1B1, CYP20A1, CYP24A1, CYP26A1, CYP26B1, CYP27B1, CYP27C1, CYP2A13, CYP2B6, CYP2E1, CYP2J2, CYP2R1, CYP2S1, CYP2U1, CYP39A1, CYP3A43, CYP46A1, CYP4A11, CYP4F11, CYP4F12, CYP4F22, CYP4F3, CYP4V2,
CYP51A1, CYREN, CYRIA, CYRIB, CYS1, CYSRT1, CYSTM1, CYTH1, CYTH2, CYTH3, CYTH4, CYTIP, CZIB, D2HGDH, DAAM1, DAB1, DAB2, DAB2IP, DACT1, DACT3, DAD1, DAG1, DAGLA, DAGLB, DALRD3,
DAND5, DAO, DAOA, DAP3, DAPK1, DAPK2, DAPK3, DAPP1, DARS1, DARS2, DAW1, DAXX, DAZAP1, DAZAP2, DBF4, DBF4B, DBI, DBN1, DBNDD1, DBNL, DBP, DBR1, DBT, DCAF1, DCAF10,
DCAF11, DCAF12, DCAF13, DCAF15, DCAF16, DCAF17, DCAF4, DCAF5, DCAF6, DCAF7, DCAF8, DCAF8L2, DCAKD, DCANP1, DCBLD1, DCBLD2, DCDC2, DCHS2, DCK, DCLK1, DCLK2, DCLRE1A, DCLRE1B, DCLRE1C, DCN,
DCP1A, DCP1B, DCP2, DCPH1, DCPS, DCST2, DCTD, DCTN1, DCTN2, DCTN3, DCTN4, DCTN5, DCTN6, DCTPP1, DCUN1D1, DCUN1D2, DCUN1D4, DCUN1D5, DCXR, DDA1, DDAH1, DDAH2, DDB2, DDHD1, DDHD2,
DDI2, DDIAS, DDIT3, DDIT4, DDIT4L, DDN, DDOST, DDR1, DDX1, DDX10, DDX11, DDX17, DDX18, DDX19A, DDX19B, DDX20, DDX21, DDX23, DDX24, DDX25, DDX28, DDX31, DDX39A, DDX39B, DDX3X,
DDX41, DDX42, DDX46, DDX47, DDX49, DDX5, DDX50, DDX51, DDX52, DDX54, DDX55, DDX56, DDX59, DDX6, DDX60, DEAF1, DECR1, DECR2, DEDD, DEDD2, DEF8, DEFB121, DEFB123, DEFB125, DEFB135,
DEGS1, DELE1, DELEC1, DENND10, DENND11, DENND1A, DENND1B, DENND1C, DENND2B, DENND2C, DENND2D, DENND3, DENND4A, DENND4B, DENND4C, DENND5A, DENND5B, DENND6A, DENND6B, DENR, DEPDC1, DEPDC1B, DEPDC4, DEPDC5, DEPDC7,
DEPP1, DEPTOR, DERA, DERL1, DERL2, DERPC, DES, DESI1, DESI2, DET1, DEXI, DFFA, DFFB, DGAT1, DGAT2, DGAT2L6, DGCR2, DGCR6L, DGCR8, DGKA, DGKB, DGKD, DGKE, DGKG, DGKH,
DGKI, DGKQ, DGKZ, DGLUCY, DGUOK, DHCR24, DHCR7, DHDDS, DHDH, DHFR, DHFR2, DHODH, DHRS1, DHRS12, DHRS13, DHRS2, DHRS3, DHRS4, DHRS4L2, DHRS7, DHRS7B, DHRS9, DHRSX, DHTKD1, DHX15,
DHX16, DHX29, DHX30, DHX32, DHX33, DHX34, DHX35, DHX36, DHX37, DHX38, DHX40, DHX57, DHX58, DHX8, DHX9, DIABLO, DIAPH1, DIAPH2, DIAPH3, DICER1, DIDO1, DIMT1, DIO1, DIP2A, DIP2B,
DIP2C, DIPK1A, DIPK1B, DIPK2A, DIRAS1, DIRAS2, DIS3, DIS3L, DIS3L2, DISP2, DISP3, DIXDC1, DKC1, DKFZp434P228, DKK1, DKK2, DKKL1, DLAT, DLD, DLEC1, DLG1, DLG2, DLG3, DLG4, DLG5,
DLGAP1, DLGAP4, DLGAP5, DLK2, DLL1, DLL4, DLST, DLX1, DLX2, DLX3, DLX4, DLX6, DMAC2, DMAC2L, DMAP1, DMC1, DMGDH, DMKN, DMP1, DMPK, DMRT2, DMRTC2, DMTF1, DMWD, DMXL1,
DMXL2, DNA2, DNAAF1, DNAAF10, DNAAF11, DNAAF19, DNAAF3, DNAAF4, DNAAF5, DNAAF6, DNAAF8, DNAAF9, DNAH10, DNAH11, DNAH12, DNAH14, DNAH2, DNAH3, DNAH6, DNAH7, DNAH9, DNAI1, DNAI2, DNAI3, DNAI4,
DNAI7, DNAJA1, DNAJA2, DNAJA3, DNAJA4, DNAJB1, DNAJB11, DNAJB12, DNAJB13, DNAJB14, DNAJB2, DNAJB4, DNAJB5, DNAJB6, DNAJB9, DNAJC1, DNAJC10, DNAJC11, DNAJC12, DNAJC13, DNAJC14, DNAJC15, DNAJC16, DNAJC17, DNAJC18,
DNAJC19, DNAJC2, DNAJC21, DNAJC24, DNAJC25, DNAJC25-GNG10, DNAJC27, DNAJC28, DNAJC3, DNAJC30, DNAJC4, DNAJC5, DNAJC6, DNAJC7, DNAJC8, DNAL1, DNAL4, DNALI1, DNASE1, DNASE1L1, DNASE2, DNASE2B, DNER, DNM1, DNM1L,
DNM2, DNM3, DNMBP, DNMT1, DNMT3A, DNMT3B, DNPEP, DNPH1, DNTTIP1, DNTTIP2, DOC2A, DOC2B, DOCK1, DOCK10, DOCK11, DOCK2, DOCK3, DOCK4, DOCK5, DOCK6, DOCK7, DOCK8, DOCK9, DOHH, DOK1,
DOK4, DOK6, DOK7, DOLK, DOLPP1, DONSON, DOP1B, DORIP1, DOT1L, DPAGT1, DPCD, DPEP1, DPEP2, DPEP2NB, DPF1, DPF2, DPF3, DPH1, DPH2, DPH3, DPH5, DPH6, DPH7, DPM1, DPM2,
DPM3, DPP3, DPP4, DPP7, DPP8, DPP9, DPPA5, DPY19L1, DPY19L2, DPY19L3, DPY19L4, DPYD, DPYS, DPYSL2, DPYSL3, DPYSL4, DPYSL5, DR1, DRAM1, DRAM2, DRAP1, DRAXIN, DRC1, DRC10, DRC12,
DRC3, DRC4, DRC5, DRC7, DRC8, DRC9, DRD1, DRD2, DRD3, DRG1, DRG2, DROSHA, DSC1, DSCAML1, DSCC1, DSE, DSG1, DSG3, DSG4, DSN1, DST, DSTN, DSTYK, DTD1, DTD2,
DTL, DTNA, DTNB, DTNBP1, DTWD1, DTWD2, DTX1, DTX4, DTYMK, DUOX1, DUOXA1, DUS1L, DUS2, DUS3L, DUS4L, DUSP1, DUSP10, DUSP11, DUSP12, DUSP13B, DUSP14, DUSP16, DUSP18, DUSP19, DUSP2,
DUSP21, DUSP22, DUSP23, DUSP26, DUSP28, DUSP3, DUSP4, DUSP5, DUSP7, DUSP8, DUSP9, DUT, DVL2, DVL3, DXO, DYDC1, DYDC2, DYM, DYNC1H1, DYNC1I1, DYNC1I2, DYNC1LI1, DYNC1LI2, DYNC2H1, DYNC2I1,
DYNC2I2, DYNLL1, DYNLL2, DYNLRB1, DYNLT1, DYNLT2, DYNLT2B, DYNLT3, DYNLT5, DYRK1A, DYRK2, DYRK3, DYRK4, DYSF, DYTN, DZANK1, DZIP1L, DZIP3, E2F1, E2F2, E2F3, E2F4, E2F5, E2F6, E2F7,
E4F1, EAF1, EAF2, EARS2, EBAG9, EBF1, EBF2, EBF3, EBF4, EBI3, EBLN1, EBNA1BP2, EBPL, ECD, ECE1, ECE2, ECH1, ECHDC1, ECHDC2, ECHDC3, ECHS1, ECI2, ECM1, ECPAS, ECSIT
